Organism: Homo sapiens
Source: Harmonizome dataset DISEASES Text-mining Gene-Disease Association Evidence Scores 2025
Set type: disease
Association: gene-disease associations from automated text-mining of biomedical literature
Measurement: association by text-mining

Genes (36):
KIF21A PHOX2A TUBB3 ECEL1 CHN1 TUBB2B COL25A1 TSHR FRMD7 ROBO3 SALL4 TSPAN12 TPO ZFYVE1 TCOF1 TG ATP5PO LRP4 HOXA1 EFNB1 MUSK TAPT1 TUBA1A SST OTOR
DCTN1 SRL NF1 CD300C MFF DHX9 DHX58 CEP290 MOG CRP STT3B

Gene set: Hypotropia
